ZNF197 (zinc finger protein 197)
Homo sapiens, ChEA3 tissue library, cervix

Content: genes co-expressed with the factor in samples of this tissue

Co-expressed genes (300):
MTERF4, VHL, MTHFD2L, CCDC144CP, RBM48, ZNF860, GOLGA6L4, MCM9, ZKSCAN1, CCDC88A, ZNF548, RP11-163E9.2, DTWD1, SLC26A3, NSD3, GCSAML, PEX1, L3MBTL4, NEGR1, ZNF37A, RABL2A, TPM3P9, TRPM3, RBMS3, HTR2B,
AHI1, SHC4, HNRNPA1P35, BTN2A3P, SCG5, ZNF426, GPR26, DDX55, RP11-536C10.3, OPRM1, TTC21B, THUMPD3, FLJ42102, ZNF778, BRD10, GABRA2, FAM47E, SNX29P1, ZNF655, RP5-867C24.1, SECISBP2, TSLIG2, SF3B1, PTPRM, RGPD6,
BOD1L1, DCUN1D2, AIRE, THUMPD1, ATP6AP1L, PON1, USP45, ZNF544, CPED1, KCND3, EPS15P1, RP11-317B17.4, STMND1, PROCA1, PSMD6, CENATAC, TBCK, SBSPON, ST3GAL5, NDUFB5P1, AC241377.1, RP11-567M21.3, RP5-1107A17.2, PRDM7, BKGD,
ZNF252P, APOB, PRDX3P1, SLC5A12, ZNF559-ZNF177, VENTXP4, UBE2FP3, AC006335.11, RP11-275F13.3, TRMT10B, PARD3B, TRIM63, RP5-1198O20.5, SMIM18, COX20P1, RP11-74C1.2, LPAL2, RABL2B, APH1B, THOC2, AKR1B15, BAGE2, GOLGA4, CALHM5, CHRDL1,
GTF2IP1, FRG2, SLC7A13, BDNF, FMO1, AC093107.7, KRABD1, AKAP9, CEP63, CEP68, AC068657.2, PHF10, KIAA1958, CNTD1, CHMP1B, TPR, TRGV8, AMN1, CYTL1, ASB15, NKAPD1, TERF1, RHOXF2, CEP95, ZNF791,
RP11-591L14.1, ZNF728, NALF1, COA5, ZGRF1, RP11-864J10.2, XPC, GOLGA1, DET1, NANOS1, RP1-313L4.4, AC013429.4, RP11-1109M24.13, AASDH, MT3, RPL21P133, RBM28, TRNAU1AP, TBC1D4, PTRH2, ERCC5, RP11-757G14.3, EPHA5, RP1-34B20.4, MCMDC2,
ZNF451, SRGAP2C, RP11-235D19.2, ARPC3P2, RP11-478H16.1, AP000343.1, BNIPL, ZNF805, TSACC, RPL17P25, CTD-2370N5.3, TMEM236, RP11-112N19.1, RPL21P12, BCL2, FAM120A2P, EPM2AIP1, RP11-484L7.2, TEFM, PRORSD1P, RP11-395C3.1, TERF1P1, ZNF723, CDKL3, RPS3AP35,
TENM1, RP11-32B5.1, RPL7P12, AC093166.1, TERF1P3, RP11-696L21.2, RP11-310A13.2, CTD-2651B20.2, TERF1P4, RP11-478B9.2, RPS23P3, AP000641.1, UBA52P3, HMGB1P29, RPL35AP19, ANKRD26, RPS17P13, ZNF714, RP11-297B17.2, RP13-383K5.4, RPL4P3, DNAAF10, RP11-749H20.3, RPL35AP26, CLEC11A,
NRBF2P1, RP11-51L5.2, RPLP1P13, SPINK2, SCTR, GABRA1, HNRNPCP8, RP1-228H13.2, RP11-781E19.1, TIMM10B, UBE3AP2, RPL9P28, CHORDC2P, TBX4, RP11-288G3.3, RP11-7G12.1, RPS3AP4, TREM2, ANKRD49, RP11-701I24.1, AGBL1, RP11-147K6.1, RP11-85G20.1, PDE4D, RP11-366M4.1,
CBR4, RPL21P17, RP11-543B16.1, RP11-805L22.2, TRAV27, POLI, RFTN2, AL356053.1, RP11-708L7.9, CENPCP1, ZBED6, MTRNR2L11, AC007383.6, RPL10L, CEP164P1, RP11-69M1.3, SAXO2, RP3-417G15.1, YWHAZP2, RP11-729L2.2, GNAL, AP1B1P1, ANKRD20A19P, ATMIN, RP1-39G22.4,
ZNF613, KIAA1143, FAM107A, FAXDC2, TLX1, RP11-333A23.2, SLC35A3, ZBTB44, RP11-9J18.1, PINLYP, TTC3, ZIK1, ZNF780B, RP11-62E14.2, RPL5P5, CEP162, RPS15AP1, CCT6A3P, MTATP8P1, RPS15AP25, LCORL, CFAP36, PSD3, ZNF121, ZNF460,
ALDH1L2, NUCLEOLINP1, VTI1A, F2RL2, PA2G4P4, EXOSC3P1, HMGB2P1, GOLGA6L5P, SENP6, RP11-80I15.1, C12orf71, DRC7, RPS8P10, RP11-1217F2.1, CTD-2010I16.1, RP5-988G15.1, CCDC50, ZNF534, HSPD1P5, RP11-832N8.1, MED28, RP11-397P13.6, SLC26A8, UPF3A, YPEL1
